# regulation of pro-B cell differentiation (GO:2000973)

Organism: Mus musculus
Source: miEAA, GO Annotations indirect mature

microRNAs (13):
mmu-miR-9-5p mmu-miR-15a-5p mmu-miR-129-5p mmu-miR-297a-5p mmu-miR-30e-5p mmu-miR-26a-5p mmu-miR-692 mmu-miR-758-3p mmu-miR-340-5p mmu-miR-425-5p mmu-miR-181a-5p mmu-miR-1927 mmu-let-7b-5p
